increased neutrophil cell number
Mus musculus (genes given as human orthologs), Harmonizome dataset MPO Gene-Phenotype Associations

greater than normal number of the immature or mature forms of a granular leukocyte that in its mature form has a nucleus with three to five lobes connected by slender threads of chromatin, and cytoplasm containing fine inconspicuous granules and stainable by neutral dyes (Mammalian Phenotype Ontology, MP_0000219)

Link: http://www.informatics.jax.org/searches/Phat.cgi?id=MP:0000219
Set type: phenotype
Association: gene-phenotype associations from phenotyping studies of knockout mice
Measurement: association by various assays depending on phenotype

Genes (111):
- ABCG1 (ATP binding cassette subfamily G member 1)
- ANK1 (ankyrin 1)
- B4GALT1 (beta-1,4-galactosyltransferase 1)
- BACH2 (BACH transcriptional regulator 2)
- BCR (BCR activator of RhoGEF and GTPase)
- BMAL1 (basic helix-loop-helix ARNT like 1)
- C4A (complement C4A (Chido/Rodgers blood group))
- CAMP (cathelicidin antimicrobial peptide)
- CCL13 (C-C motif chemokine ligand 13)
- CCR4 (C-C motif chemokine receptor 4)
- CD300A (CD300a molecule)
- CDH5 (cadherin 5)
- CLCA1 (chloride channel accessory 1)
- CMKLR1 (chemerin chemokine-like receptor 1)
- CXCR2 (C-X-C motif chemokine receptor 2)
- CYP1A1 (cytochrome P450 family 1 subfamily A member 1)
- DIAPH1 (diaphanous related formin 1)
- ESR2 (estrogen receptor 2)
- FAS (Fas cell surface death receptor)
- FASLG (Fas ligand)
- FCGR2A (Fc gamma receptor IIa)
- FES (FES proto-oncogene, tyrosine kinase)
- FLT3LG (fms related receptor tyrosine kinase 3 ligand)
- FOXN1 (forkhead box N1)
- FUT4 (fucosyltransferase 4)
- FZD9 (frizzled class receptor 9)
- GATA1 (GATA binding protein 1)
- GCNT1 (glucosaminyl (N-acetyl) transferase 1)
- GCNT4 (glucosaminyl (N-acetyl) transferase 4)
- GFUS (GDP-L-fucose synthase)
- GIMAP1-GIMAP5 (GIMAP1-GIMAP5 readthrough)
- GNAI2 (G protein subunit alpha i2)
- GSN (gelsolin)
- HPRT1 (hypoxanthine phosphoribosyltransferase 1)
- ICAM1 (intercellular adhesion molecule 1)
- ID1 (inhibitor of DNA binding 1)
- IER3 (immediate early response 3)
- IL2RB (interleukin 2 receptor subunit beta)
- IL2RG (interleukin 2 receptor subunit gamma)
- IL36RN (interleukin 36 receptor antagonist)
- IL5 (interleukin 5)
- IL6ST (interleukin 6 cytokine family signal transducer)
- INPP5D (inositol polyphosphate-5-phosphatase D)
- IRAK3 (interleukin 1 receptor associated kinase 3)
- IRF8 (interferon regulatory factor 8)
- ITGAL (integrin subunit alpha L)
- ITGAM (integrin subunit alpha M)
- ITGB2 (integrin subunit beta 2)
- JAK3 (Janus kinase 3)
- KDM5A (lysine demethylase 5A)
- KMT2A (lysine methyltransferase 2A)
- KMT2E (lysine methyltransferase 2E (inactive))
- LCN2 (lipocalin 2)
- LDHA (lactate dehydrogenase A)
- LEPR (leptin receptor)
- LYN (LYN proto-oncogene, Src family tyrosine kinase)
- MEFV (MEFV innate immunity regulator, pyrin)
- MIR223 (microRNA 223)
- NCKAP1L (NCK associated protein 1 like)
- NEDD4L (NEDD4 like E3 ubiquitin protein ligase)
- NLRP3 (NLR family pyrin domain containing 3)
- NOD2 (nucleotide binding oligomerization domain containing 2)
- PIK3C2A (phosphatidylinositol-4-phosphate 3-kinase catalytic subunit type 2 alpha)
- PIK3CD (phosphatidylinositol-4,5-bisphosphate 3-kinase catalytic subunit delta)
- PIK3CG (phosphatidylinositol-4,5-bisphosphate 3-kinase catalytic subunit gamma)
- PILRA (paired immunoglobin like type 2 receptor alpha)
- PLAC8 (placenta associated 8)
- POMT1 (protein O-mannosyltransferase 1)
- PREX1 (phosphatidylinositol-3,4,5-trisphosphate dependent Rac exchange factor 1)
- PRKDC (protein kinase, DNA-activated, catalytic subunit)
- PTCH2 (patched 2)
- PTPN11 (protein tyrosine phosphatase non-receptor type 11)
- PTPN6 (protein tyrosine phosphatase non-receptor type 6)
- RAC2 (Rac family small GTPase 2)
- RAF1 (Raf-1 proto-oncogene, serine/threonine kinase)
- RBP1 (retinol binding protein 1)
- RELA (RELA proto-oncogene, NF-kB subunit)
- SELE (selectin E)
- SELP (selectin P)
- SELPLG (selectin P ligand)
- SFTPD (surfactant protein D)
- SH2B3 (SH2B adaptor protein 3)
- SLC35C1 (solute carrier family 35 member C1)
- SMAD3 (SMAD family member 3)
- SMAP1 (small ArfGAP 1)
- SOCS3 (suppressor of cytokine signaling 3)
- SOS1 (SOS Ras/Rac guanine nucleotide exchange factor 1)
- SPI1 (Spi-1 proto-oncogene)
- SPINK5 (serine peptidase inhibitor Kazal type 5)
- SPTA1 (spectrin alpha, erythrocytic 1)
- ST6GAL1 (ST6 beta-galactoside alpha-2,6-sialyltransferase 1)
- SYK (spleen associated tyrosine kinase)
- TET2 (tet methylcytosine dioxygenase 2)
- THBS1 (thrombospondin 1)
- TIMP1 (TIMP metallopeptidase inhibitor 1)
- TIMP2 (TIMP metallopeptidase inhibitor 2)
- TLX1 (T cell leukemia homeobox 1)
- TNF (tumor necrosis factor)
- TNFRSF11A (TNF receptor superfamily member 11a)
- TNIP1 (TNFAIP3 interacting protein 1)
- TRIB1 (tribbles pseudokinase 1)
- UNC13D (unc-13 homolog D)
- USP21 (ubiquitin specific peptidase 21)
- USP25 (ubiquitin specific peptidase 25)
- VTCN1 (V-set domain containing T cell activation inhibitor 1)
- WAS (WASP actin nucleation promoting factor)
- WDR1 (WD repeat domain 1)
- ZBTB46 (zinc finger and BTB domain containing 46)
- ZDHHC13 (zDHHC palmitoyltransferase 13)
- ZFP36 (ZFP36 zinc finger CCCH-type)
- ZFPM1 (zinc finger protein, FOG family member 1)
